# TBX21 mouse

Organism: Mus musculus
Source: Enrichr library TRRUST Transcription Factors 2019
Set type: curated targets of a transcription factor
Resource: https://www.grnpedia.org/trrust/

Genes (10):
- Il4 (interleukin 4)
- Hand2 (heart and neural crest derivatives expressed 2)
- Il23r (interleukin 23 receptor)
- Il7 (interleukin 7)
- Spp1 (secreted phosphoprotein 1)
- Il21 (interleukin 21)
- S1pr5 (sphingosine-1-phosphate receptor 5)
- Ifng (interferon gamma)
- Ifngas1 (Ifng antisense RNA 1)
- Gata3 (GATA binding protein 3)
